GO term: response to bacterium
Species: Gallus gallus
Database: Gene Ontology annotations
Description: Any process that results in a change in state or activity of a cell or an organism (in terms of movement, secretion, enzyme production, gene expression, etc.) as a result of a stimulus from a bacterium.
Identifier: GO:0009617
Synonyms: response to bacteria
Parent terms: is a response to other organism
Child terms with annotated genes: response to molecule of bacterial origin (97); response to symbiotic bacterium (1); detection of bacterium (9); defense response to bacterium (97); response to Gram-positive bacterium (1)
Aspect: biological process
Evidence codes: IBA biological aspect of ancestor; IEA electronic annotation; ISS sequence or structural similarity

Genes annotated directly (2):
- C2 (complement C2): involved in, IBA
- VIL1 (villin 1): involved in, IEA; ISS

Genes annotated directly: involved in, IEA (4):
RAB7L1 CAV1 RAB7A FUCA2

Further genes annotated to more specific terms (181):
TLR2B, AvBD7, ADAM9, A0A8V0XEJ0, RELA, C1orf106, RARA, A0A8V0X7S8, LOC418701, PDCD4, PTAFR, CXCL13, SMAD6, ZNFX1, FGB, STAB1, NOCT, STAB2, AVD, IL12A, H2B-I, VIM, LYG3, SRR, ACOD1L,
TIRAP, EXFABP, OPTN, IRAK2, AQP1, SLC22A5, H2BC35, CD163L, NOS2, MAPKAPK3, TMEM173, TNIP1, GNLY, ARID5A, NR1D1, FGR, TRAF6, NFKBIB, DHX15, ANKRD1, ZC3H12A, IL8L1, CATHB1, NOD1, A0A8V0X6Y3,
GCH1, CASP7, P01875, SBNO2, IL12B, AHR1A, SCARB1, NOS1, JAK2, FOXP1, H2BC38, IL1B, AvBD10, A0A8V0XYT9, IL8L2, NR4A1, SXPH, HMGB2, LPO, CTR9, P81476, BIRC8, PPM1E, NFKB1, AvBD14,
BPIFCB, AvBD1, PAF1, MPEG1, CHGA, LOC419276, TNIP3, LY96, FER, HNRNPA0, SLC30A1, SHPK, SYK, GFI1, MAPKAPK2, NQO1, RIPK2, TRIB1, CD180, RPS6KA3, ADAM17, ACOD1, EPX, PRKD1, LYZ,
TNIP2, SLC9A9, NFKBIZ, Q9PRS8, LOC100859272, HIST1H2B5L, NR1H3, DROSHA, CD14, CD200, DEFB4A, PLA2G5, TLR17, AvBD8, A0A8V0XEJ5, P46157, TNFRSF11A, SHC1, AvBD9, MELTF, AKAP8, TAB3, IL10, RNASE6, CDC73,
A0A8V0ZNN7, MAPK14, LYG4, CHMP5, AvBD6, A0A8V1A6N8, E2F1, PCASP1, S100A14, AvBD13, JCHAIN, RAB14, LOC121113258, TAB2, CEBPB, CATH1, LEAP2, H2B-VII, AvBD4, CACTIN, IL18, MYD88, CATH2, STAP1, CATH3,
AvBD5, GSDMA, RSFR, A0A8V1A5B4, RAC1, ABCA1, ANKRD17, AvBD11, AvBD3, OVALX, PGLYRP2, IRF5, PCYOX1L, LOC112532681, AKIRIN2, DAB2IP, A0A8V0ZZW0, WFDC2, TF, TLR4, SLC15A2, TLR16, CD36, FBXO3, TFEB,
TBK1, MT4, SCARI94, TNFAIP3, SHARPIN, CXCL13L3
